Organism: Mus musculus
Source: RegNetwork

Targets (1045):
2510009E07Rik, 2510039O18Rik, 5730460C07Rik, 6030458C11Rik, Aak1, Abca1, Abcg4, Abhd5, Acbd5, Acer2, Acsl4, Actr1a, Adam9, Adamts5, Adipor2, Aff4, Afg1l, Agfg2, Ago1, Ahctf1, Ahnak, AI316807, AI987944, Aim2, Ajuba,
Akap13, Akap17b, Akt3, Aktip, Alkbh5, Alx4, Ank2, Ankfy1, Ankib1, Ankmy2, Ankrd13c, Ankrd17, Ankrd44, Ankrd50, Ankrd52, Ankrd9, Ano6, Ap3d1, Apbb2, Apcdd1, App, Arap2, Arel1, Arhgap1, Arhgap12,
Arhgap26, Arhgap35, Arhgef10, Arhgef11, Arhgef18, Arhgef28, Arhgef3, Arhgef4, Arid4a, Arid4b, Arl4a, Arl4c, Arl5a, Armc8, Armcx6, Asb3, Asf1a, Ash1l, Atad2, Ate1, Atg16l1, Atg2a, Atg2b, Atg7, Atl3,
Atp11c, Atp1a2, Atp2b2, Atxn1, Atxn1l, AW146154, Azin2, Bahd1, Bambi, Bbx, BC013529, BC030336, BC037034, Bcl11b, Bcl2l11, Bcl2l2, Bicd2, Bmpr2, Bnip2, Brd1, Brms1l, Btbd10, Btbd7, Btg2, Btg3,
C2cd2, C80913, Ca10, Cacul1, Cadm2, Cald1, Camk2n1, Camk2n2, Caml, Camta1, Camta2, Caprin2, Cbln4, Cc2d1a, Ccdc169, Ccdc50, Ccnd1, Ccnd2, Ccng2, Ccnj, Ccser2, Cd274, Cd53, Cd69, Cdc37l1,
Cdhr3, Cdkn1a, Celf2, Celsr2, Cenpo, Cep120, Cep55, Cep57, Cep63, Cep97, Cers6, Cfap97, Cfl2, Chd5, Chd9, Chic1, Chmp4c, Chn2, Cic, Clip4, Clock, Cnot12, Cnot4, Cnot7, Cntnap1,
Col17a1, Col19a1, Col4a3, Col4a4, Coro2b, Crct1, Creb1, Crebrf, Crk, Crot, Cry2, Crybg3, Csf1, Csnk1g1, Ctdspl2, Ctsa, Ctsf, Cxadr, Cxcl12, Cyb561d1, Cybb, Cygb, Cyld, Cyp26b1, Cyp46a1,
D030056L22Rik, D930048N14Rik, Dab2, Dapk2, Dazap2, Dcaf8, Dcbld2, Dcp1a, Dctn4, Dcun1d3, Ddhd1, Ddx5, Defb42, Dennd10, Dennd5b, Derl2, Det1, Dgke, Dip2a, Dip2c, Dmd, Dmrta2, Dmtf1, Dnajb5, Dnajb9,
Dnajc2, Dnajc27, Dnal1, Dnm2, Dnmt1, Dnmt3a, Dock4, Dok5, Dpp3, Dpysl2, Dpysl5, Dscam, Dsg4, Dsn1, Dstyk, Dusp2, Dusp8, Dync1li2, Dynlt2b, Dyrk1a, Dyrk2, Dyrk4, E2f1, E2f2, E2f3,
E2f5, Ear6, Eea1, Eeig1, Efnb1, Egfr, Egln3, Egr2, Eif2b5, Eif4e2, Eif4g2, Eif5a2, Eif5b, Elac1, Elavl2, Elf4, Elk3, Elk4, Eloa, Elovl6, Emsy, Enpp5, Entrep2, Epb41, Epb41l5,
Epc1, Epha4, Epha5, Epha7, Ephb4, Eppin, Erbin, Erc1, Ereg, Eri1, Ero1b, Etf1, Etnk1, Etv1, Ewsr1, Ezh1, Ezh2, F2r, F2rl2, F3, Fam117a, Fam117b, Fam13c, Fam168a, Fam219b,
Fam220a, Fam3c, Fastk, Fat2, Fat4, Fbxl20, Fbxl3, Fbxl4, Fbxl5, Fbxo10, Fbxo21, Fbxo28, Fbxo31, Fbxo39, Fbxo41, Fbxw11, Fcho2, Ffar3, Fgd1, Fgd4, Fgd5, Fgf4, Ficd, Fjx1, Flt1,
Fmn1, Fmnl3, Fnbp1l, Fnbp4, Fndc3a, Fndc3b, Fosl2, Foxa1, Foxb1, Foxj2, Foxj3, Frmd4a, Frmd6, Frmpd4, Frs2, Furin, Fxr1, Fyco1, Fyn, Fzd3, Fzd7, Gab1, Gabbr2, Gabpb1, Gad2,
Galc, Garem1, Gbf1, Gda, Gid4, Gigyf1, Gm10521, Gm9949, Gnb5, Gnl1, Gns, Golga1, Golm2, Gosr1, Gpc6, Gpr137c, Gpr6, Gpr63, Gpr88, Gramd1a, Grhl2, Grip2, Grm7, Gsn, Gxylt1,
Habp4, Hapstr1, Has2, Hbp1, Heatr1, Heg1, Hemk2, Hif1a, Hif1an, Hipk3, Hlf, Hmbox1, Hmga2, Hmgb3, Hoxd10, Hs2st1, Hs3st5, Hsd11b2, Huwe1, Hycc2, Igf2bp1, Igsf10, Ikzf2, Il17rd, Il22ra2,
Il25, Il6st, Ino80, Ino80d, Insc, Ip6k1, Iqsec1, Iqsec2, Irak2, Irf1, Irf2bp2, Irf9, Irx3, Irx5, Ism1, Isoc1, Itch, Itfg1, Itgb8, Itprid2, Itpripl2, Jak1, Jazf1, Josd1, Jpt1,
Jtb, Kat2b, Kbtbd8, Kcna5, Kcnj10, Kcnq2, Kctd1, Kdm2a, Kdm3a, Kdm6b, Kif13a, Kif26b, Kif3b, Kif5a, Klf10, Klf11, Klf12, Klf9, Klhl2, Klhl20, Klhl28, Kmt2a, Kmt2b, Kmt2c, Kmt5b,
Kpna2, Kpna3, L3mbtl3, Lama3, Lamc1, Lamp2, Laptm4a, Larp4, Lbp, Ldlrap1, Lhx6, Lhx8, Lhx9, Lif, Lima1, Limk1, Lin52, Lmo3, Lpcat2, Lpgat1, Lrch1, Lrig1, Lrp8, Lrrc4b, Luzp1,
Lypd6, M6pr, Maf1, Magee1, Magi3, Maml1, Map2, Map3k1, Map3k11, Map3k12, Map3k13, Map3k14, Map3k2, Map3k5, Map3k8, Map3k9, Map7, Map7d2, Mapk14, Mapk4, Mapk9, Mapre1, Mapre3, Marchf4, Marchf6,
Marchf8, Mastl, Mat2b, Mbnl2, Mbtps1, Mcfd2, Mcl1, Mecp2, Med12l, Med13, Mepce, Metap1, Mex3d, Mfap3l, Mfn2, Mgll, Micu1, Midn, Mier1, Mier3, Mink1, Miso1, Mknk2, Mkrn1, Mllt6,
Mmp23, Mmp24, Morf4l1, Msl1, Mterf4, Mtf1, Mtln, Mtmr3, Mycl, Mycn, Myf5, Myh14, Mylip, Mynn, Myo1d, Mysm1, Myt1l, Naa30, Nabp1, Nacc2, Nagk, Nanos1, Napepld, Nbea, Nbl1,
Nckap5, Ncoa3, Ncr1, Ndel1, Ndn, Nedd4l, Nek9, Neto2, Neurod1, Neurod2, Neurog1, Neurog2, Neurog3, Nfat5, Nfib, Nfic, Ngrn, Nhlh1, Nhsl3, Nol4, Nos2, Npas2, Npas3, Npat, Nploc4,
Nptx1, Nr2c1, Nr2c2, Nr2f2, Nr4a3, Nrbp1, Nrip3, Nrp2, Nrxn1, Nsmaf, Ntn1, Nufip2, Nup35, Ocrl, Oga, Olfm1, Olfm3, Ormdl3, Osbpl5, Ostm1, Otud4, Oxr1, P2rx4, Paf1, Pafah1b1,
Pafah1b2, Pak3, Pak5, Pank3, Panx2, Papola, Parp6, Pbx3, Pcbp2, Pcdha1, Pcdha10, Pcdha11, Pcdha12, Pcdha2, Pcdha3, Pcdha4, Pcdha5, Pcdha6, Pcdha7, Pcdha8, Pcdha9, Pcdhac1, Pcdhac2, Pcyt1b, Pdcd1lg2,
Pde3b, Pde5a, Pdgfra, Pfkp, Pfn2, Pgbd5, Phaf1, Phf1, Phf12, Phf6, Phf7, Phip, Phlpp2, Phtf2, Phyhip, Pik3ap1, Pik3r1, Pip4k2a, Pip4k2c, Pitpna, Pkd1, Pkd2, Pkia, Pkn2, Pknox1,
Plagl2, Plcb1, Plekha3, Plekha7, Plekhg5, Plekhm1, Plekhm3, Plekho2, Pls1, Polq, Polr3g, Pou6f1, Ppara, Ppm1b, Ppp1r21, Ppp1r3a, Ppp1r3b, Ppp1r3e, Ppp1r9a, Ppp2r1b, Ppp2r2a, Ppp3r1, Ppp6c, Ppp6r3, Pramel5,
Prdm12, Prdm6, Prelid3b, Prex1, Prkd1, Prr14l, Prr15, Prr16, Prrg1, Prrx1, Prss16, Prune1, Psd, Psg29, Psmc6, Ptbp1, Ptchd1, Pten, Ptgfrn, Pthlh, Ptp4a2, Ptpn21, Ptpn4, Ptprd, Ptprj,
Ptprk, Ptpro, Pxdn, Pxk, Pxylp1, Qki, Qtman, Rab11fip1, Rab11fip4, Rab11fip5, Rab12, Rab22a, Rab30, Rab5b, Rab8b, Rabep1, Racgap1, Rad21, Rap2c, Rapgef2, Rapgefl1, Rarb, Rasa1, Rasa2, Rasd1,
Rasgef1a, Rasip1, Rasl11b, Rassf2, Rassf8, Rb1, Rb1cc1, Rbbp7, Rbfox1, Rbl1, Rbl2, Rbsn, Rc3h2, Rcan3, Reep3, Rell1, Reps2, Retreg2, Retreg3, Rev3l, Rft1, Rfx4, Rgl1, Rgma, Rgmb,
Rgs17, Rgs4, Rgs7bp, Rgs8, Rhoc, Rhov, Rlim, Rnase2a, Rnf128, Rnf13, Rnf150, Rnf2, Rnf38, Rnf4, Rnf6, Rock2, Rora, Rpa2, Rpgr, Rprd2, Rps6ka1, Rps6ka4, Rps6ka5, Rragd, Rrm2,
Rsbn1, Rsf1, Rsrc2, Rsrp1, Rubcn, Rufy2, Runx1, Rybp, S1pr1, Sack1h, Sall1, Sall3, Samtor, Sar1b, Sash1, Satb2, Sbno1, Scamp5, Scml2, Scn1a, Scn2a, Scn8a, Scrib, Scrt2, Sdhd,
Sec11a, Selenbp2, Sema3c, Sema4b, Sema4c, Sema4g, Sema5a, Sema7a, Serp1, Sertad2, Set, Sf3b1, Sfmbt1, Sfpq, Sgip1, Sgms1, Sh3bp5, Sh3pxd2a, Shc4, Shoc2, Sik1, Sike1, Sinhcaf, Sipa1l3, Sirt7,
Ski, Skida1, Skil, Skor1, Slain2, Slc16a12, Slc16a6, Slc16a9, Slc17a7, Slc19a2, Slc1a2, Slc22a15, Slc22a23, Slc24a2, Slc25a13, Slc25a27, Slc25a36, Slc2a4, Slc30a1, Slc30a3, Slc35a1, Slc35f3, Slc40a1, Slc41a1, Slc49a4,
Slc4a4, Slc4a7, Slc67a2, Slc6a5, Slc6a9, Smad5, Smad6, Smad7, Smarca2, Smg1, Smoc1, Smoc2, Sncaip, Snn, Sntb2, Sntg2, Snx12, Snx16, Snx8, Socs6, Socs7, Sorbs2, Sorl1, Sos1, Sp1,
Sp8, Spopl, Spry4, Spty2d1, Sqstm1, Srbd1, Srcin1, Srgap3, Srpk2, Srsf12, Ss18l1, Ssh3, Ssx2ip, St3gal1, St6galnac3, St6galnac6, St8sia2, St8sia3, Stat3, Stc1, Steep1, Stil, Stk38, Strip2, Stx6,
Stxbp5, Styx, Sulf1, Sult1a1, Sumf1, Susd6, Syap1, Sybu, Syncrip, Tacc2, Taf5, Tafa1, Tal1, Tanc1, Tanc2, Taok1, Taok2, Tardbp, Tasor, Tbc1d12, Tbc1d8b, Tbc1d9, Tbcel, Tbrg1, Tbx3,
Tcf20, Tcf4, Tead3, Tet2, Tet3, Tgfbr2, Tgfbrap1, Tgoln1, Tgoln2, Thoc2, Thra, Thsd7b, Tiam1, Timp2, Tle4, Tmc5, Tmcc1, Tmcc3, Tmed8, Tmem123, Tmem127, Tmem150a, Tmem164, Tmem168, Tmem50b,
Tmem64, Tmem65, Tmod2, Tmub2, Tnfaip1, Tnfrsf11a, Tnfrsf21, Tnfsf11, Tnks2, Tnrc6a, Tnrc6b, Tnrc6c, Tob2, Topors, Tor1aip2, Tor1b, Tppp, Traf3ip3, Trim3, Trim37, Trip10, Trp53inp1, Trp53inp2, Trps1, Trpv6,
Tsc22d2, Tsg101, Tshz3, Tslp, Tspan6, Tspan9, Ttc9, Ttn, Tusc2, Twf1, Txnip, U2surp, Ubc, Ube2j1, Ube2q2, Ube2w, Ube3c, Ubfd1, Ubr5, Ubxn2b, Uchl1, Uck2, Uevld, Ufc1, Ulk1,
Unk, Unkl, Usp19, Usp2, Usp24, Usp3, Usp32, Usp46, Vash2, Vasp, Vegfa, Vezt, Vldlr, Vma21, Vps26a, Vsx1, Wac, Wasf1, Wasl, Wdr37, Wdr45, Wee1, Wfs1, Wnk1, Wnt9b,
Wwtr1, Xiap, Xlr, Xrcc4, Xrn1, Yes1, Ypel2, Ythdf3, Zbtb18, Zbtb34, Zbtb4, Zbtb41, Zbtb43, Zbtb44, Zbtb47, Zbtb6, Zbtb7a, Zbtb9, Zdhhc1, Zdhhc8, Zdhhc9, Zfp148, Zfp213, Zfp236, Zfp362,
Zfp365, Zfp367, Zfp385a, Zfp512b, Zfp652, Zfp661, Zfp697, Zfp704, Zfp711, Zfp800, Zfp827, Zfp9, Zfp91, Zfpm2, Zfta, Zfyve26, Zfyve9, Zhx2, Znfx1, Znrf1

Regulator: mmu-miR-106a-5p
